Organism: Caenorhabditis elegans
Source: WormEnrichr library GO Biological Process AutoRIF Predicted zscore
Set type: genes predicted for the term from their co-expression with genes already linked to it

Genes (200):
acy-1, aex-3, afd-1, ark-1, arrd-17, arrd-6, avr-14, baz-2, bet-1, bug-1, C06B8.7, C14A11.2, C29H12.6, C33D9.5, C35E7.2, C35E7.4, cah-6, cam-1, cbp-1, ccb-1, cdka-1, cfi-1, chd-7, che-3, ckk-1,
ckr-2, cla-1, clip-1, cls-3, cmk-1, cpna-5, crh-1, ctbp-1, daf-1, daf-19, daf-4, daf-5, ddr-2, dgk-3, DH11.5, din-1, dip-2, dop-5, dpy-21, dsh-1, efn-4, egl-2, egl-27, egrh-3, ehs-1,
epc-1, F07C6.4, F10E7.9, F14B6.2, F21C10.3, F26F12.3, F28E10.1, F33G12.6, F39C12.1, F53C3.5, F53C3.6, F54C8.6, F54E4.3, F57A8.1, fmil-1, fnip-2, frl-1, frm-1, frm-7, gar-2, gei-8, gogo-1, gpa-7, gpb-1, gpcp-1,
grk-1, H01G02.3, hda-4, hmr-1, jac-1, jip-1, jmjd-2, jnk-1, K05F1.6, K09F5.6, K10C3.4, kpc-1, ksr-1, lat-1, ldb-1, let-526, lin-59, lrp-2, M02E1.1, M03C11.1, madd-2, magi-1, mbk-2, mfsd-6, mgl-3,
mig-38, miz-1, mnk-1, mpz-1, nanp-1, nca-2, ncx-3, ncx-4, nep-26, nhl-3, nhr-1, nhr-4, nhr-88, nlr-1, nrx-1, nsy-1, nurf-1, olrn-1, pac-1, pde-3, pdzd-8, pis-1, pkc-1, plc-1, pll-1,
plx-1, plx-2, pqn-41, pqn-80, ptp-3, qui-1, R04E5.8, rbf-1, rga-6, rgs-1, rgs-6, rpi-2, rpm-1, sam-10, sax-7, sea-2, sel-8, ser-3, ser-4, set-16, sipa-1, sma-9, snt-3, snx-27, spat-3,
spc-1, ssl-1, sto-4, sue-1, sulp-1, sup-37, svop-1, syd-1, T04C9.1, T14B4.8, T28B11.1, tag-180, tbc-8, ten-1, tex-2, toca-1, tol-1, trp-2, twk-2, unc-10, unc-103, unc-16, unc-2, unc-26, unc-33,
unc-34, unc-41, unc-44, unc-70, unc-73, unc-80, vab-1, W03G11.4, W05H12.1, W06H8.6, wdfy-3, wnk-1, Y32H12A.8, Y39G10AR.11, Y43F8C.3, Y50D7A.8, Y53F4B.12, Y54G2A.26, Y64G10A.7, Y97E10AR.1, zag-1, ZC443.3, zfp-1, zfp-3, ZK287.1

Gene set: protein oligomerization (GO:0051259)
